Gene list: flexion contracture of toe
Species: Homo sapiens
Database: Harmonizome dataset HPO Gene-Disease Associations
Description: One or more bent (flexed) toe joints that cannot be straightened actively or passively. (Human Phenotype Ontology, HP_0005830)
Link: http://compbio.charite.de/hpoweb/showterm?id=HP:0005830
Set type: phenotype
Association: gene-phenotype associations by mapping disease genes to disease phenotypes
Measurement: association by data aggregation

Genes (29):
AMER1, BCOR, CAV1, CCN2, CCR6, CHRNG, ERCC1, FBN1, FGFR3, FLNA, GLI3, HLA-DRB1, HSPG2, IRF5, KIAA0319L, LIFR, MMP2, MYH3, NOD2, PEX7, PHF6, PHYH, PIEZO2, PSMB8, SALL1,
SCARF2, SKI, TBX2, TBX4
